# SW872

Organism: Homo sapiens
Source: Harmonizome dataset COSMIC Cell Line Gene CNV Profiles
Set type: cell line
Association: gene-cell line associations by copy number variation of gene across cell lines
Measurement: copy number variation by microarray

High copy number (28):
- ADAM19 (ADAM metallopeptidase domain 19)
- GARIN3 (golgi associated RAB2 interactor family member 3)
- MED7 (mediator complex subunit 7)
- PPP1R2B (PPP1R2 family member B)
- RGS7BP (regulator of G protein signaling 7 binding protein)
- HAVCR2 (hepatitis A virus cellular receptor 2)
- ITK (IL2 inducible T cell kinase)
- MYOT (myotilin)
- TIMD4 (T cell immunoglobulin and mucin domain containing 4)
- RNF180 (ring finger protein 180)
- PKD2L2 (polycystin 2 like 2, transient receptor potential cation channel)
- CWC27 (CWC27 spliceosome associated cyclophilin)
- SGCD (sarcoglycan delta)
- ADAMTS19 (ADAM metallopeptidase with thrombospondin type 1 motif 19)
- CYFIP2 (cytoplasmic FMR1 interacting protein 2)
- SHISAL2B (shisa like 2B)
- CHSY3 (chondroitin sulfate synthase 3)
- NIPAL4 (NIPA like domain containing 4)
- HAVCR1 (hepatitis A virus cellular receptor 1)
- FAM13B (family with sequence similarity 13 member B)
- FNDC9 (fibronectin type III domain containing 9)
- SREK1IP1 (SREK1 interacting protein 1)
- MINAR2 (membrane integral NOTCH2 associated receptor 2)
- FNIP1 (folliculin interacting protein 1)
- CDC42SE2 (CDC42 small effector 2)
- RAPGEF6 (Rap guanine nucleotide exchange factor 6)
- HINT1 (histidine triad nucleotide binding protein 1)
- LYRM7 (LYR motif containing 7)

Low copy number (7):
PAPSS2 MIR1233-2 ATAD1 CFL1P1 GOLGA8B KLLN PTEN
